Organism: Homo sapiens
Source: Gene Ontology annotations
Aspect: biological process
Evidence codes: IDA direct assay; IGI genetic interaction; IMP mutant phenotype

Genes annotated directly (13):
- MIR185 (microRNA 185): acts upstream of, IMP PMID:27906433
- MIR186 (microRNA 186): acts upstream of, IMP PMID:26626440
- MIR133A1 (microRNA 133a-1): acts upstream of, IDA PMID:25714665
- MIR129-1 (microRNA 129-1): involved in, IMP PMID:25344911
- MIR34B (microRNA 34b): acts upstream of, IMP PMID:26924291
- MIR1-1 (microRNA 1-1): acts upstream of, IMP PMID:28042875
- MIR873 (microRNA 873): acts upstream of, IGI with ABCB1 PMID:26850595
- MIR133B (microRNA 133b): acts upstream of, IDA PMID:28881788
- MIR508 (microRNA 508): acts upstream of, IGI with ABCB1 PMID:23893241
- MIR451A (microRNA 451a): acts upstream of, IMP PMID:18645025
- MIR326 (microRNA 326): acts upstream of, IDA PMID:25714665
- MIR495 (microRNA 495): acts upstream of, IMP PMID:28411377
- MIR9-1 (microRNA 9-1): acts upstream of, IGI with ABCB1 PMID:28260112

GO term: negative regulation of xenobiotic detoxification by transmembrane export across the plasma membrane
Any process that stops, prevents or reduces the frequency, rate or extent of xenobiotic transmembrane export. A xenobiotic is a compound foreign to the organism exposed to it. It may be synthesized by another organism (like ampicilin) or it can be a synthetic chemical.
Identifier: GO:1905700
Parent terms: is a negative regulation of transmembrane transport; is a regulation of xenobiotic detoxification by transmembrane export across the plasma membrane; is a negative regulation of response to drug
Regulates: negatively regulates xenobiotic detoxification by transmembrane export across the plasma membrane
